GO term: vesicle-mediated transport to the plasma membrane
Species: Xenopus tropicalis
Database: Gene Ontology annotations
Description: The directed movement of substances to the plasma membrane in transport vesicles that fuse with the plasma membrane by exocytosis.
Identifier: GO:0098876
Parent terms: is a vesicle-mediated transport; is a localization within membrane
Child terms with annotated genes: Golgi to plasma membrane transport (26); endocytic recycling (53); neurotransmitter receptor transport to plasma membrane (13)
Aspect: biological process
Evidence codes: IEA electronic annotation

Genes annotated directly (1):
- vamp4 (vesicle associated membrane protein 4): acts upstream of or within, IEA

Further genes annotated to more specific terms (79):
grip1, micall2, gga1, vps35, erbin, nsf, rab11fip3, rab34, vps50, snx27, exoc6b, vps52, LOC101731603, rab35, exoc2, snx31, arfrp1, ehbp1l1, lmtk2, rab27b, lrrc1, stx3, grip2, dennd1a, ptpn23,
exoc1, llgl1, washc1, stxbp5l, phaf1, cep19, ehd4, ehd1, golga7, rab11fip4, rab8b, prepl, rab27a, golph3l, dennd1c, micall1, golph3, rab14, scrib, blzf1, vps51, snx30, exoc4, rab12, trarg1,
ehd3, sys1, vps35l, gga3, vps29, rab8a, rab35l, exoc6, ehd2, arfgef2, hgs, rab11fip4l, exoc8, rab11a, rab37, ccdc93, snx7, llgl2, rab23, rab13, arl4c, exoc5, ehbp1, snx17, snx3,
snx12, stxbp5, lrrc7, eipr1
